PMC9807588-41698 2022 342 MOESM1 ESM.docx-0-GERMLINE MSK-IMPACT 76-GENE VERSION SIK1
Homo sapiens, Enrichr library Rummagene kinases

Study: PMC9807588
Set type: gene sets mined from supplementary tables of open-access papers
Resource: https://rummagene.com/

Genes (76):
ABRAXAS1, ALK, APC, ATM, BAP1, BARD1, BLM, BMPR1A, BRCA1, BRCA2, BRIP1, CDH1, CDK4, CDKN2A, CHEK2, DICER1, EGFR, EPCAM, FH, FLCN, GATA2, HRAS, JAK2, KIT, KRAS,
MAX, MEN1, MET, MITF, MLH1, MRE11, MSH2, MSH6, MUTYH, NBN, NF1, NF2, NRAS, PALB2, PAX5, PDGFRA, PHOX2B, PMS2, POLE, PTCH1, PTEN, RAD50, RAD51, RAD51B, RAD51C,
RAD51D, RB1, RECQL4, RET, RTEL1, RUNX1, SDHA, SDHAF2, SDHB, SDHC, SDHD, SMAD3, SMAD4, SMARCA4, SMARCB1, STK11, SUFU, TERT, TGFBR1, TGFBR2, TMEM127, TP53, TSC1, TSC2, VHL,
WT1
